GO term: carbamoyl-phosphate synthase (ammonia) activity
Species: Schizosaccharomyces pombe
Database: Gene Ontology annotations
Description: Catalysis of the reaction: 2 ATP + hydrogencarbonate + NH4+ = 2 ADP + carbamoyl phosphate + 2 H+ + phosphate.
Identifier: GO:0004087
Synonyms: carbamoyl phosphate synthase (ammonia) activity
Parent terms: is a ligase activity, forming carbon-nitrogen bonds
Aspect: molecular function
Evidence codes: IBA biological aspect of ancestor; IEA electronic annotation; ISS sequence or structural similarity

Genes annotated directly (2):
- arg4 (arginine specific carbamoyl-phosphate synthase Arg4): enables, IEA; ISS; IBA
- ura1 (bifunctional carbamoyl-phosphate synthase/aspartate carbamoyltransferase Ura1): enables, IEA
